Organism: Arabidopsis thaliana
Source: Gene Ontology annotations
Aspect: molecular function
Evidence codes: IBA biological aspect of ancestor; IDA direct assay; IEA electronic annotation; IMP mutant phenotype; ISS sequence or structural similarity; TAS traceable author statement

Genes annotated directly (8):
- LYK3 (protein kinase family protein / peptidoglycan-binding LysM domain-containing protein): enables, IEA; IBA
- ER: enables, ISS PMID:8624444
- EFR (EF-TU receptor): enables, TAS PMID:19763087
- CR4 (crinkly4): enables, ISS PMID:11978870
- RK1: enables, ISS PMID:16668863
- EMS1: enables, ISS PMID:12154130
- CERK1: enables, IDA PMID:18042724; IMP PMID:22106285; IEA; IBA
- AT5G59660 (Leucine-rich repeat protein kinase family protein): enables, IDA PMID:40972389

Further genes annotated to more specific terms (84):
ANX1, ANX2, AT1G15530, AT1G24650, AT1G52310, AT1G70110, AT1G70130, AT1G72180, AT2G01820, AT2G21480, AT2G23200, AT2G23950, AT2G29220, AT2G29250, AT2G41820, AT2G43690, AT2G43700, AT3G08870, AT3G21340, AT3G23750, AT3G45330, AT3G45390, AT3G45410, AT3G45420, AT3G45430,
AT3G45440, AT3G46760, AT3G53810, AT3G55550, AT3G59730, AT3G59740, AT3G59750, AT4G00300, AT4G02410, AT4G02420, AT4G04960, AT4G28350, AT4G29050, AT5G10290, AT5G38990, AT5G39000, AT5G49760, AT5G49770, AT5G59260, AT5G59270, AT5G59670, AT5G59700, AT5G60270, AT5G60280, AT5G60310,
AT5G60320, AT5G61350, AT5G63710, AT5G65240, BAK1, BRI1, BRL2, BRL3, FER, FLS2, HAE, HERK1, HLECRK, HT1, LecRK-I.9, LECRKA4.1, LECRKA4.2, LECRKA4.3, NIK1, NIK2, NIK3, PR5K, RK2, RK3, RLK,
SARK, SERK1, SERK2, SERK4, SERK5, SOBIR1, TMK1, WOL, XIP1

GO term: transmembrane receptor protein kinase activity
Combining with a signal and transmitting the signal from one side of the membrane to the other to initiate a change in cell activity by catalysis of the reaction: a protein + ATP = a phosphoprotein + ADP.
Identifier: GO:0019199
Parent terms: is a protein kinase activity; is a transmembrane signaling receptor activity
Child terms with annotated genes: transmembrane receptor protein serine/threonine kinase activity (61); transmembrane receptor protein tyrosine kinase activity (25); transmembrane receptor histidine kinase activity (1)
